Organism: Homo sapiens
Source: RegNetwork

Targets (2):
SMURF1, TBP

Regulator: CXXC1 (CXXC finger protein 1)
